Organism: Escherichia coli K-12
Source: Gene Ontology annotations
Aspect: molecular function
Evidence codes: EXP inferred from experiment; IBA biological aspect of ancestor; IDA direct assay; IEA electronic annotation; IMP mutant phenotype; ISS sequence or structural similarity

Genes annotated directly (3):
- dusA (tRNA-dihydrouridine synthase A): enables, IMP PMID:11983710; EXP PMID:39460624; IEA; IBA
- dusB (tRNA-dihydrouridine synthase B): enables, IMP PMID:11983710; EXP PMID:39460624; IEA; ISS
- dusC (tRNA-dihydrouridine(16) synthase): enables, IMP PMID:11983710; IDA PMID:25902496; EXP PMID:39460624; IEA

GO term: tRNA dihydrouridine synthase activity
Catalysis of the reaction: a 5,6-dihydrouridine in tRNA + NAD(P)+ = a uridine in tRNA + H+ + NAD(P)H.
Identifier: GO:0017150
Parent terms: is a RNA dihydrouridine synthase activity; is a catalytic activity, acting on a tRNA
Child terms with annotated genes: tRNA-dihydrouridine16 synthase activity (1); tRNA-dihydrouridine20 synthase activity (1); tRNA-dihydrouridine20a synthase activity (1)
